Compound: PD119763
Species: Homo sapiens
Database: Probes & Drugs

Targets (4):
- CA1 (carbonic anhydrase 1): biochemical pActivity 6.02
- CA2 (carbonic anhydrase 2): biochemical pActivity 6.46
- CA5A (carbonic anhydrase 5A): biochemical pActivity 6.89
- CA9 (carbonic anhydrase 9): biochemical pActivity 6.6
